Organism: Caenorhabditis elegans
Source: WormEnrichr library GO Molecular Function 2018
Set type: genes annotated to a Gene Ontology molecular function

Genes (11):
- cyn-2 (Peptidyl-prolyl cis-trans isomerase 2)
- cyn-8 (Peptidyl-prolyl cis-trans isomerase 8)
- cyn-9 (Peptidyl-prolyl cis-trans isomerase 9)
- daf-41 (Co-chaperone protein daf-41)
- ebax-1 (SWIM-type domain-containing protein)
- fkb-6 (peptidylprolyl isomerase)
- pcrg-1 (Parkin coregulated gene protein homolog)
- pph-5 (Serine/threonine specific protein phosphatases domain-containing protein;Serine/threonine-protein phosphatase 5)
- sti-1 (Stress-induced-phosphoprotein 1)
- T22F3.12 (Peptidyl-prolyl cis-trans isomerase)
- unc-45 (UNC-45/Cro1/She4 central domain-containing protein)

Set: Hsp90 protein binding (GO:0051879)
